# STS

Organism: Homo sapiens
Source: miEAA, miRTarBase mature

microRNAs (34):
hsa-miR-1264 hsa-miR-130a-5p hsa-miR-148b-3p hsa-miR-2110 hsa-miR-23a-3p hsa-miR-23b-3p hsa-miR-23c hsa-miR-3123 hsa-miR-3147 hsa-miR-3150a-3p hsa-miR-3153 hsa-miR-3200-5p hsa-miR-3651 hsa-miR-3925-5p hsa-miR-3976 hsa-miR-4271 hsa-miR-4311 hsa-miR-4425 hsa-miR-450a-2-3p hsa-miR-4662a-5p hsa-miR-4705 hsa-miR-4725-3p hsa-miR-539-5p hsa-miR-545-5p hsa-miR-6083
hsa-miR-624-5p hsa-miR-6733-5p hsa-miR-6739-5p hsa-miR-6763-5p hsa-miR-6780b-5p hsa-miR-6810-5p hsa-miR-6857-5p hsa-miR-6892-3p hsa-miR-7848-3p
